Relations of Homo sapiens TMEM120A in curated interaction databases, through Pathway Commons

TMEM120A interacts with AGPAT3 (IntAct/BioGRID) [PMID 27173435]; AQP6 (IntAct/BioGRID) [PMID 32296183]; ARL15 (IntAct/BioGRID) [PMID 27173435]; ATP5F1B (IntAct/BioGRID) [PMID 28514442, 33961781]; ATP5F1C (BioGRID) [PMID 33961781]; ATP5PF (BioGRID) [PMID 33961781]; B4GALT3 (IntAct/BioGRID) [PMID 26186194, 28514442, 33961781]; BIK (IntAct) [PMID 32296183]; CA3 (BioGRID) [PMID 33961781]; CD1A (BioGRID) [PMID 33961781]; CLEC2D (IntAct/BioGRID) [PMID 28514442, 33961781]; CRELD1 (BioGRID) [PMID 33961781]; CTLA4 (BioGRID) [PMID 33961781]; CXCR4 (BioGRID) [PMID 33961781]; CYBRD1 (IntAct/BioGRID) [PMID 32296183]; DHRS7 (IntAct) [PMID 32296183]; EBP (IntAct) [PMID 32296183]; ESR1 (IntAct/BioGRID) [PMID 31527615]; ESR2 (BioGRID) [PMID 29509190]; FAM209A (IntAct/BioGRID) [PMID 32296183]; FBXO7 (BioGRID) [PMID 27503909]; GALNT10 (BioGRID) [PMID 33961781]; GOT1 (IntAct/HPRD) [PMID 16169070]; GPRC5B (IntAct/BioGRID) [PMID 28298427]; HCST (BioGRID) [PMID 33961781].
TMEM120A interacts with HSD17B13 (IntAct/BioGRID) [PMID 32296183]; JTB (BioGRID) [PMID 33961781]; KCNMB3 (BioGRID) [PMID 33961781]; KDSR (BioGRID) [PMID 33961781]; LDLRAD1 (BioGRID) [PMID 33961781]; LEPROT (IntAct/BioGRID) [PMID 32296183]; LRRC25 (IntAct/BioGRID) [PMID 32296183]; LRRC55 (BioGRID) [PMID 33961781]; METTL9 (IntAct/BioGRID) [PMID 27173435]; NCLN (IntAct/BioGRID) [PMID 27173435]; NOMO1 (IntAct/BioGRID) [PMID 27173435]; ORMDL2 (IntAct/BioGRID) [PMID 32296183]; PAXIP1 (BioGRID) [PMID 22990118]; POMK (IntAct/BioGRID) [PMID 26186194, 28514442, 33961781]; PPP1CC (IntAct/BioGRID) [PMID 21382349]; PRKCA (BioGRID) [PMID 33961781]; PTAFR (IntAct/BioGRID) [PMID 28298427]; RAMP2 (BioGRID) [PMID 33961781]; REEP4 (IntAct) [PMID 32296183]; RUSF1 (BioGRID) [PMID 33961781]; SCN3B (IntAct/BioGRID) [PMID 32296183]; SERINC1 (IntAct/BioGRID) [PMID 27173435]; SLC22A4 (BioGRID) [PMID 33961781]; SLC39A4 (IntAct/BioGRID) [PMID 26186194, 28514442, 33961781]; SNAP29 (BioGRID) [PMID 26186194, 33961781].
TMEM120A interacts with SPAG4 (IntAct) [PMID 32296183]; STX1A (IntAct/BioGRID) [PMID 32296183]; STX2 (IntAct/BioGRID) [PMID 32296183]; SYPL2 (IntAct/BioGRID) [PMID 28514442, 33961781]; TMEM120B (IntAct/BioGRID) [PMID 27173435, 33961781]; TMEM14B (IntAct/BioGRID) [PMID 32296183]; TMEM35A (IntAct/BioGRID) [PMID 32296183]; TMEM86B (IntAct/BioGRID) [PMID 32296183]; TMEM88 (IntAct) [PMID 32296183]; TMX2 (IntAct/BioGRID) [PMID 32296183]; TNFSF18 (BioGRID) [PMID 33961781]; TPRG1 (IntAct/BioGRID) [PMID 32296183]; TRIM67 (BioGRID) [PMID 36215168]; TSPAN18 (BioGRID) [PMID 32296183]; TTYH1 (BioGRID) [PMID 33961781]; UBC (BioGRID) [PMID 28190767]; UPK1A (IntAct/BioGRID) [PMID 28514442]; VKORC1 (BioGRID) [PMID 21103663]; YIPF3 (IntAct/BioGRID) [PMID 28514442, 33961781]; ZDHHC15 (IntAct) [PMID 32296183].